Organism: Homo sapiens
Source: Harmonizome dataset HMDB Metabolites of Enzymes
Set type: metabolite
Association: protein-metabolite associations by manual literature curation
Measurement: association by literature curation

Genes (34):
MOGAT1, MOGAT3, CPT2, APOA5, APOE, CD36, SLC27A1, P4HB, LIPG, LPL, MOGAT2, DGAT1, APOB, LIPC, LIPA, APOA1, LIPF, MTTP, CPT1A, PLB1, PNLIPRP1, LIPE, CETP, PNPLA3, APOC3,
PNLIP, CES1, PNLIPRP2, DGAT2, CPT1B, MGLL, APOA4, PNPLA4, CEL

Set: TG(22:6(4Z,7Z,10Z,13Z,16Z,19Z)/20:2n6/22:6(4Z,7Z,10Z,13Z,16Z,19Z))
Link: http://www.hmdb.ca/metabolites/HMDB55927
